# Hepatitis E

Organism: Homo sapiens
Source: Enrichr library Rare Diseases GeneRIF Gene Lists
Set type: genes associated with a disease
Resource: https://www.ncbi.nlm.nih.gov/gene/about-generif

Genes (56):
EGFR IFNB1 F2 HLA-DRB1 NOS2 BST2 IRF1 PGR TLR3 RPS17 IRF9 MIR106A GBF1 FTL TNF NCR1 HIF1A RELA ASGR1 CD86 CBL STAT1 MIR221 RIPK1 TGOLN2
STAT3 DDIT3 STAT2 TSG101 MIR197 SH3KBP1 NOS3 HSPA1A HNF4A RIGI CYP2E1 FGB EP300 FASLG TRADD CD80 HSPA5 GPT NCR2 ISG15 CD83 ITGAX SIRPA F10 IFNG
AMBP PNPLA3 PRKCA ASGR2 MIR122 ATF4
